Organism: Saccharomyces cerevisiae
Source: YeastEnrichr library GO Biological Process 2018
Set type: genes annotated to a Gene Ontology biological process

Genes (9):
- BEM2 (GTPase-activating protein BEM2)
- BEM3 (GTPase-activating protein BEM3)
- MSB3 (Rab GTPase-activating protein MSB3)
- RGA1 (GTPase-activating protein RGA1)
- RGA2 (GTPase-activating protein RGA2)
- RGD1 (GTPase-activating protein RGD1)
- TRS120 (TRAPPII-specific subunit TRS120)
- TRS130 (transport protein particle complex II subunit TRS130)
- YRA1 (RNA-binding protein YRA1)

Set: regulation of hydrolase activity (GO:0051336)
